# MP:0004180 failure of initiation of embryo turning

Organism: Mus musculus
Source: Enrichr library MGI Mammalian Phenotype 2017
Set type: genes associated with a phenotype

Genes (46):
- Alg13 (asparagine-linked glycosylation 13)
- Crb2 (crumbs family member 2)
- Cubn (cubilin)
- Dhx30 (DExH-box helicase 30)
- Dlg3 (discs large MAGUK scaffold protein 3)
- Dap3 (death associated protein 3)
- Dnmt1 (DNA methyltransferase 1)
- Dync2li1 (dynein cytoplasmic 2 light intermediate chain 1)
- Enpp2 (ectonucleotide pyrophosphatase/phosphodiesterase 2)
- Flrt3 (fibronectin leucine rich transmembrane protein 3)
- Fn1 (fibronectin 1)
- Foxf1 (forkhead box F1)
- Furin (furin, paired basic amino acid cleaving enzyme)
- Hgs (HGF-regulated tyrosine kinase substrate)
- Hus1 (HUS1 checkpoint clamp component)
- Ift57 (intraflagellar transport 57)
- Kdm6a (lysine (K)-specific demethylase 6A)
- Mesp1 (mesoderm posterior 1)
- Nr6a1 (nuclear receptor subfamily 6, group A, member 1)
- Numb (NUMB endocytic adaptor protein)
- Pdgfra (platelet derived growth factor receptor, alpha polypeptide)
- Poglut1 (protein O-glucosyltransferase 1)
- Polg2 (polymerase (DNA directed), gamma 2, accessory subunit)
- Prkar1a (protein kinase, cAMP dependent regulatory, type I, alpha)
- Psmd4 (proteasome (prosome, macropain) 26S subunit, non-ATPase, 4)
- Pten (phosphatase and tensin homolog)
- Ptpn11 (protein tyrosine phosphatase, non-receptor type 11)
- Ptpn12 (protein tyrosine phosphatase, non-receptor type 12)
- Rbl2 (RB transcriptional corepressor like 2)
- Rnf111 (ring finger protein 111)
- Rps6ka6 (ribosomal protein S6 kinase A6)
- Rttn (rotatin)
- Slc31a1 (solute carrier family 31, member 1)
- Slc34a2 (solute carrier family 34 (sodium phosphate), member 2)
- Smad5 (SMAD family member 5)
- Sox17 (SRY (sex determining region Y)-box 17)
- Srd5a3 (steroid 5 alpha-reductase 3)
- Stk11 (serine/threonine kinase 11)
- Sufu (SUFU negative regulator of hedgehog signaling)
- Supt20 (SPT20 SAGA complex component)
- Tjp1 (tight junction protein 1)
- Txnrd1 (thioredoxin reductase 1)
- Usp9x (ubiquitin specific peptidase 9, X chromosome)
- Wasl (WASP like actin nucleation promoting factor)
- Zfat (zinc finger and AT hook domain containing)
- Zfp568 (zinc finger protein 568)
